Organism: Homo sapiens
Source: Enrichr library DisGeNET
Set type: genes associated with a disease
Resource: https://www.disgenet.org

Genes (153):
MARCHF8, AATF, ABCB1, ABCC1, ABRAXAS1, AKAP10, AKAP13, AKT1, ALDH1A1, ANGPT1, ANGPT2, ANXA1, ARHGEF28, ARL11, ATM, BABAM1, BABAM2, BACH1, BARD1, BCORL1, BIRC5, BLM, BRCA1, BRCA2, BRCA3,
BRIP1, BUB1B, C11orf65, CASP10, CASP8, CAV1, CCND1, CD24, CD44, CDH1, CENPE, CHEK1, CHEK2, CLDN1, CLSPN, COL11A2, CT55, CXCL10, CYP17A1, CYP2D6, DCAF7, EGFR, EMSY, EP300, EPCAM,
ERBB2, ERCC4, ESR1, FANCB, FANCD2, FANCM, FGFR2, FHIT, FOXP1, GADD45A, GEN1, GSTP1, HIF1A, HMGA1, HPGDS, HRAS, HSD17B1, HSD17B2, HTC2, IGF1, IGFBP3, IL12B, JAK2, KLLN, KRAS,
LHFPL6, LMO4, LSS, MAGED2, MCPH1, MDM2, MDM4, MGMT, MIR17, MIR21, MIR27A, MIR30C1, MIR30C2, MIR499A, MLH1, MLXIP, MRE11, MSH2, MSH3, MSH6, MTUS1, MUTYH, MYC, MYLIP, NBN,
NHERF1, NLRP2, PALB2, PARP1, PER1, PER2, PHB1, PIF1, PIK3CA, PMS2, POLQ, PPARGC1A, PPARGC1B, PPM1D, PRL, PSC, PTEN, PTPRG, RAD50, RAD51, RAD51C, RAD51D, RAD54L, RASSF1, RECQL,
RHOBTB2, RINT1, RRAS2, SFN, SH3RF1, SLC67A1, SLX4, SOAT1, SPP1, STK11, TCF7L2, TEK, TGFBR1, TM7SF2, TOX3, TP53, TSC1, TSG101, TTK, UIMC1, VEGFA, VPS51, WIF1, WNT5A, WRN,
XRCC1, XRCC2, XRCC3

Gene set: Breast Cancer, Familial
